synaptic vesicle exocytosis
Homo sapiens, Harmonizome dataset SynGO Synaptic Gene Annotations

Fusion of intracellular membrane-bounded vesicles with the pre-synaptic membrane of the neuronal cell resulting in release of neurotransmitter into the synaptic cleft. (Gene Ontology, GO_0016079)

Set type: biological term
Association: gene-biological terms associations from curated gene annotations
Measurement: association by literature curation

Genes (14):
- MCTP1 (multiple C2 and transmembrane domain containing 1)
- MCTP2 (multiple C2 and transmembrane domain containing 2)
- OTOF (otoferlin)
- PPFIA3 (PPFI scaffold protein A3)
- RELN (reelin)
- SNAP25 (synaptosome associated protein 25)
- STX1A (syntaxin 1A)
- STX1B (syntaxin 1B)
- STX3 (syntaxin 3)
- UNC13A (unc-13 homolog A)
- UNC13B (unc-13 homolog B)
- UNC13C (unc-13 homolog C)
- VAMP2 (vesicle associated membrane protein 2)
- VAMP7 (vesicle associated membrane protein 7)
